# transcription factor TFIIIB complex (GO:0000126)

Organism: Mus musculus
Source: miEAA, GO Annotations indirect mature

microRNAs (11):
- mmu-miR-219a-5p
- mmu-miR-223-3p
- mmu-miR-30e-5p
- mmu-miR-3470a
- mmu-miR-466f-3p
- mmu-miR-466q
- mmu-miR-467f
- mmu-miR-669c-3p
- mmu-miR-692
- mmu-miR-7013-3p
- mmu-miR-7055-3p
